Organism: Homo sapiens
Source: Harmonizome dataset CTD Gene-Chemical Interactions
Set type: chemical
Association: gene-chemical associations by manual literature curation
Measurement: association by literature curation

Genes (123):
- ACHE (acetylcholinesterase (Yt blood group))
- ACO1 (aconitase 1)
- ACO2 (aconitase 2)
- ACTB (actin beta)
- ALB (albumin)
- ARNT (aryl hydrocarbon receptor nuclear translocator)
- ATF1 (activating transcription factor 1)
- ATF2 (activating transcription factor 2)
- ATF4 (activating transcription factor 4)
- ATP7A (ATPase copper transporting alpha)
- ATP7B (ATPase copper transporting beta)
- BECN1 (beclin 1)
- BNIP3 (BCL2 interacting protein 3)
- CASP12 (caspase 12 (gene/pseudogene))
- CASP3 (caspase 3)
- CASP9 (caspase 9)
- CAT (catalase)
- CCL2 (C-C motif chemokine ligand 2)
- CD28 (CD28 molecule)
- CD86 (CD86 molecule)
- CGB3 (chorionic gonadotropin subunit beta 3)
- CHUK (component of inhibitor of nuclear factor kappa B kinase complex)
- CREB1 (cAMP responsive element binding protein 1)
- CTNNB1 (catenin beta 1)
- CYCS (cytochrome c, somatic)
- CYP11A1 (cytochrome P450 family 11 subfamily A member 1)
- DDIT3 (DNA damage inducible transcript 3)
- DRD1 (dopamine receptor D1)
- DRD2 (dopamine receptor D2)
- EGF (epidermal growth factor)
- EGFR (epidermal growth factor receptor)
- EIF2A (eukaryotic translation initiation factor 2A)
- EIF2AK3 (eukaryotic translation initiation factor 2 alpha kinase 3)
- EIF2S1 (eukaryotic translation initiation factor 2 subunit alpha)
- ERN1 (endoplasmic reticulum to nucleus signaling 1)
- FN1 (fibronectin 1)
- FOS (Fos proto-oncogene, AP-1 transcription factor subunit)
- FTH1 (ferritin heavy chain 1)
- GABBR2 (gamma-aminobutyric acid type B receptor subunit 2)
- GABRA1 (gamma-aminobutyric acid type A receptor subunit alpha1)
- GFAP (glial fibrillary acidic protein)
- GLUL (glutamate-ammonia ligase)
- GNRH1 (gonadotropin releasing hormone 1)
- GRIN1 (glutamate ionotropic receptor NMDA type subunit 1)
- GRIN2A (glutamate ionotropic receptor NMDA type subunit 2A)
- GRIN2B (glutamate ionotropic receptor NMDA type subunit 2B)
- GSK3B (glycogen synthase kinase 3 beta)
- HIF1A (hypoxia inducible factor 1 subunit alpha)
- HMOX1 (heme oxygenase 1)
- HSP90B1 (heat shock protein 90 beta family member 1)
- HSPA5 (heat shock protein family A (Hsp70) member 5)
- ICAM1 (intercellular adhesion molecule 1)
- IFNG (interferon gamma)
- IGF1R (insulin like growth factor 1 receptor)
- IL1B (interleukin 1 beta)
- IL6 (interleukin 6)
- INSR (insulin receptor)
- IREB2 (iron responsive element binding protein 2)
- ITGA2B (integrin subunit alpha 2b)
- ITGAM (integrin subunit alpha M)
- ITGAV (integrin subunit alpha V)
- ITGB3 (integrin subunit beta 3)
- ITIH1 (inter-alpha-trypsin inhibitor heavy chain 1)
- ITIH2 (inter-alpha-trypsin inhibitor heavy chain 2)
- JUN (Jun proto-oncogene, AP-1 transcription factor subunit)
- LCK (LCK proto-oncogene, Src family tyrosine kinase)
- MAP2K4 (mitogen-activated protein kinase kinase 4)
- MAP3K11 (mitogen-activated protein kinase kinase kinase 11)
- MAPK1 (mitogen-activated protein kinase 1)
- MAPK14 (mitogen-activated protein kinase 14)
- MAPK3 (mitogen-activated protein kinase 3)
- MAPK8 (mitogen-activated protein kinase 8)
- MAPK9 (mitogen-activated protein kinase 9)
- MAPT (microtubule associated protein tau)
- METAP2 (methionyl aminopeptidase 2)
- MMP9 (matrix metallopeptidase 9)
- MTOR (mechanistic target of rapamycin kinase)
- NEDD4L (NEDD4 like E3 ubiquitin protein ligase)
- NFE2L2 (NFE2 like bZIP transcription factor 2)
- NFKB1 (nuclear factor kappa B subunit 1)
- NFKBIA (NFKB inhibitor alpha)
- NOS2 (nitric oxide synthase 2)
- NUDT10 (nudix hydrolase 10)
- NUDT11 (nudix hydrolase 11)
- NUDT9 (nudix hydrolase 9)
- P4HTM (prolyl 4-hydroxylase, transmembrane)
- PARK7 (Parkinsonism associated deglycase)
- PPP1R1B (protein phosphatase 1 regulatory inhibitor subunit 1B)
- PRKCA (protein kinase C alpha)
- PRKCD (protein kinase C delta)
- PRKN (parkin RBR E3 ubiquitin protein ligase)
- PRL (prolactin)
- PRNP (prion protein (Kanno blood group))
- PTDSS2 (phosphatidylserine synthase 2)
- PTGS2 (prostaglandin-endoperoxide synthase 2)
- RELA (RELA proto-oncogene, NF-kB subunit)
- RET (ret proto-oncogene)
- RPS6KB1 (ribosomal protein S6 kinase B1)
- S100A10 (S100 calcium binding protein A10)
- S100A9 (S100 calcium binding protein A9)
- S100B (S100 calcium binding protein B)
- SAA1 (serum amyloid A1)
- SGK1 (serum/glucocorticoid regulated kinase 1)
- SLC11A1 (solute carrier family 11 member 1)
- SLC11A2 (solute carrier family 11 member 2)
- SLC1A2 (solute carrier family 1 member 2)
- SLC1A3 (solute carrier family 1 member 3)
- SLC38A3 (solute carrier family 38 member 3)
- SLC39A8 (solute carrier family 39 member 8)
- SLC6A1 (solute carrier family 6 member 1)
- SLC6A3 (solute carrier family 6 member 3)
- SNCA (synuclein alpha)
- SOD2 (superoxide dismutase 2)
- SRC (SRC proto-oncogene, non-receptor tyrosine kinase)
- STAR (steroidogenic acute regulatory protein)
- TFRC (transferrin receptor)
- TH (tyrosine hydroxylase)
- TLN1 (talin 1)
- TNF (tumor necrosis factor)
- TNFAIP6 (TNF alpha induced protein 6)
- UCHL1 (ubiquitin C-terminal hydrolase L1)
- VEGFA (vascular endothelial growth factor A)
- VHL (von Hippel-Lindau tumor suppressor)

Set: manganese chloride
Link: http://ctdbase.org/detail.go?type=chem&acc=C025340
